SPL11 binding targets
Arabidopsis thaliana, Plant Cistrome DAP-seq (O'Malley et al. 2016)

Family: SBP
Product: squamosa promoter-like 11
GEO sample: GSM1925629
Assay: DAP-seq on native, methylated leaf genomic DNA
Peaks: 497
Target rule: peak summit from 1,000 bp upstream to 200 bp downstream of the gene start

Genes with a peak near their start (164):
AAP8, ADS1, AGL66, AGL8, AK-HSDH II, ARF3, ARF8, ArRABA1h, ASPG1, AT1G03140, AT1G03440, AT1G06270, AT1G09010, AT1G11125, AT1G11410, AT1G12120, AT1G12130, AT1G14640, AT1G19430, AT1G19690, AT1G23500, AT1G27350, AT1G30730, AT1G30925, AT1G43020,
AT1G54280, AT1G55760, AT1G59910, AT1G60110, AT1G61750, AT1G67650, AT1G67660, AT1G69610, AT1G72070, AT1G72250, AT1G76210, AT1G80140, AT1G80450, AT1G80630, AT1G80640, AT2G01023, AT2G01370, AT2G04090, AT2G08986, AT2G12935, AT2G18570, AT2G20921, AT2G32710, AT2G34030, AT2G34990,
AT2G39530, AT2G39540, AT2G43470, AT2G43990, AT3G02910, AT3G10300, AT3G11415, AT3G13223, AT3G13224, AT3G13590, AT3G15604, AT3G20220, AT3G21650, AT3G22510, AT3G25190, AT3G27270, AT3G41761, AT3G43574, AT3G46300, AT3G49210, AT3G49601, AT3G53250, AT4G09130, AT4G10130, AT4G10140,
AT4G19430, AT4G20770, AT4G22160, AT4G22485, AT4G22505, AT4G24204, AT4G27700, AT4G27900, AT4G27980, AT4G35270, AT4G36090, AT4G38280, AT5G01732, AT5G04270, AT5G05435, AT5G06670, AT5G10020, AT5G10946, AT5G12010, AT5G13230, AT5G23989, AT5G31412, AT5G35570, AT5G37485, AT5G37490,
AT5G44400, AT5G44580, AT5G45960, AT5G52280, AT5G57730, AT5G60080, AT5G66800, ATPXG2, AUF1, CHR18, CLE26, COBL1, CPK7, CPSRP54, CYP706A5, CYP709B3, CYP71B29, ERF4, FBH4, FSD1, FTSH6, GIP1, GRF9, GRP16, HA11,
HPL1, HSP91, ITPK4, KCS4, LBD2, LPP4, MEE25, MIR169c, MIR398b, MIR867, MNP, MUB1, NHX1, NUDT22, NUDT6, OFP1, PBRP, PDE312, PPK1, PYL7, RAN3, RL3, RRA1, SHA, SLAH2,
SLY1, SPL11, SPPL4, TASIR-ARF, TBL16, TED4, TT2, URO, VIN3, WRKY24, WRKY31, ZIP2, ZIP5, ZW2
